# IKK-2 Inhibitor IV

Organism: Homo sapiens
Source: DSigDB
Evidence: kinase inhibitor profiling, RBC panel

Targets (6):
- TYK2 (tyrosine kinase 2): 6.3% of control activity at 0.5uM
- JAK2 (Janus kinase 2): 7.2% of control activity at 0.5uM
- TNK2 (tyrosine kinase non receptor 2): 5.62% of control activity at 0.5uM
- JAK1 (Janus kinase 1): 5.45% of control activity at 0.5uM
- IKBKB (inhibitor of nuclear factor kappa B kinase subunit beta): 8.98% of control activity at 0.5uM
- FLT3 (fms related receptor tyrosine kinase 3): 13.87% of control activity at 0.5uM
